MST1R
Homo sapiens, Harmonizome dataset PhosphoSitePlus Substrates of Kinases

macrophage stimulating 1 receptor. This gene encodes a cell surface receptor for macrophage-stimulating protein (MSP) with tyrosine kinase activity. The mature form of this protein is a heterodimer of disulfide-linked alpha and beta subunits, generated by proteolytic cleavage of a single-chain precursor. The beta subunit undergoes tyrosine phosphorylation upon stimulation by MSP. This protein is expressed on the ciliated epithelia of the mucociliary transport apparatus of the lung, and together with MSP, thought to be involved in host defense. Alternatively spliced transcript variants encoding different isoforms with different structural and biochemical properties have been described (PMID:8816464). [provided by RefSeq, Oct 2011] (NCBI Entrez Gene Database, 4486)

Link: http://www.ncbi.nlm.nih.gov/gene/4486
Set type: kinase
Association: substrate-kinase associations from low-throughput or high-throughput phosphoproteomics data
Measurement: association by data aggregation

Genes (2):
MET, MST1R
